Kinase: PRKAA2 (protein kinase AMP-activated catalytic subunit alpha 2)
Species: Homo sapiens
Database: KEA3, PIPs library
Content: binding partners predicted by PIPs

Interacting proteins (20):
ARFGEF2, CALM2, CAMKK1, CCNC, CDK12, CDK13, H3-3A, H4C1, HSPA8, NACA, NFKBIA, NR4A1, NR4A2, PRKAB1, PRKAB2, PRKAG1, PRKAG2, SGK2, WRNIP1, YWHAE
